Phenotype: Ankyloglossia
Organism: Homo sapiens
Source: Human Phenotype Ontology gene annotations
Short or anteriorly attached lingual frenulum, associated with limited mobility of the tongue.
Identifier: HP:0010296
Synonyms: Tongue tied
Parent terms: is a Abnormal oral frenulum morphology; is a Abnormal tongue morphology

Genes with this phenotype in their diseases (37):
- GRHL3 (grainyhead like transcription factor 3): Van der Woude syndrome (ORPHA:888, occasional)
- BCR (BCR activator of RhoGEF and GTPase): Distal 22q11.2 microdeletion syndrome (ORPHA:261330, occasional)
- H4C5 (H4 clustered histone 5): Tessadori-Van Haaften neurodevelopmental syndrome 3 (OMIM:619950, 1/17)
- FBXO11 (F-box protein 11): intellectual developmental disorder with dysmorphic facies and behavioral abnormalities (OMIM:618089, 1/20)
- FAM111A (FAM111 trypsin like peptidase A): osteocraniostenosis (OMIM:602361)
- TELO2 (telomere maintenance 2): TELO2-related intellectual disability-neurodevelopmental disorder (ORPHA:488642, occasional)
- SPTBN1 (spectrin beta, non-erythrocytic 1): developmental delay, impaired speech, and behavioral abnormalities (OMIM:619475, 1/29)
- POU4F1 (POU class 4 homeobox 1): ataxia, intention tremor, and hypotonia syndrome, childhood-onset (OMIM:619352, 1/4)
- NXN (nucleoredoxin): Autosomal recessive Robinow syndrome (ORPHA:1507, frequent)
- TBX22 (T-box transcription factor 22): cleft palate with or without ankyloglossia, X-linked (OMIM:303400)
- TBC1D32 (TBC1 domain family member 32): Alsahan-Harris syndrome (OMIM:621307, 1/1)
- COL7A1 (collagen type VII alpha 1 chain): Autosomal recessive generalized dystrophic epidermolysis bullosa, severe form (ORPHA:79408, occasional); Autosomal recessive generalized dystrophic epidermolysis bullosa, intermediate form (ORPHA:89842, occasional)
- AFF3 (ALF transcription elongation factor 3): KINSSHIP syndrome (OMIM:619297, 2/18)
- OFD1 (OFD1 centriole and centriolar satellite protein): orofaciodigital syndrome I (OMIM:311200, 1/7)
- CDC42BPB (CDC42 binding protein kinase beta): Chilton-Okur-Chung neurodevelopmental syndrome (OMIM:619841, 1/14)
- ROR2 (ROR family WNT receptor 2): Autosomal recessive Robinow syndrome (ORPHA:1507, frequent)
- ADNP (activity dependent neuroprotector homeobox): ADNP-related multiple congenital anomalies - intellectual disability - autism spectrum disorder (OMIM:615873, 1/10)
- LMNA (lamin A/C): Hutchinson-Gilford progeria syndrome (ORPHA:740, frequent)
- MSL2 (MSL complex subunit 2): Karayol-Borroto-Haghshenas neurodevelopmental syndrome (OMIM:620985, 1/25)
- ZMPSTE24 (zinc metallopeptidase STE24): Hutchinson-Gilford progeria syndrome (ORPHA:740, frequent)
- IRF6 (interferon regulatory factor 6): Van der Woude syndrome (ORPHA:888, occasional)
- MID1 (midline 1): Opitz GBBB syndrome (ORPHA:2745, very rare)
- PRR12 (proline rich 12): neuroocular syndrome 1 (OMIM:619539, 1/3)
- SPOUT1 (SPOUT domain containing methyltransferase 1): neurodevelopmental disorder with poor growth, seizures, and brain abnormalities (OMIM:621154, 1/1)
- MAPK1 (mitogen-activated protein kinase 1): Distal 22q11.2 microdeletion syndrome (ORPHA:261330, occasional)
- FEM1B (fem-1 homolog B): neurodevelopmental disorder with behavioral, ear, and skeletal abnormalities (OMIM:621263, 1/5)
- RSPO2 (R-spondin 2): tetraamelia syndrome 2 (OMIM:618021, 2/7)
- IKZF2 (IKAROS family zinc finger 2): ICHAD syndrome (OMIM:621234, 1/1)
- TAF4 (TATA-box binding protein associated factor 4): intellectual developmental disorder, autosomal dominant 73 (OMIM:620450, 1/1)
- ALPK3 (alpha kinase 3): cardiomyopathy, familial hypertrophic 27 (OMIM:618052, 1/12)
- MMP1 (matrix metallopeptidase 1): Autosomal recessive generalized dystrophic epidermolysis bullosa, severe form (ORPHA:79408, occasional)
- DDX59 (DEAD-box helicase 59): orofaciodigital syndrome V (OMIM:174300, 1/3)
- CRKL (CRK like proto-oncogene, adaptor protein): Distal 22q11.2 microdeletion syndrome (ORPHA:261330, occasional)
- SETBP1 (SET binding protein 1): intellectual developmental disorder, autosomal dominant 29 (OMIM:616078, 5/22)
- SEPHS1 (selenophosphate synthetase 1): Ververi-Brady syndrome 2 (OMIM:621325, 4/7)
- SLC37A4 (solute carrier family 37 member 4): congenital disorder of glycosylation, type IIw (OMIM:619525, 2/8)
- KMT2D (lysine methyltransferase 2D): choanal atresia-athelia-hypothyroidism-delayed puberty-short stature syndrome (OMIM:620186, 1/9)
